Organism: Homo sapiens
Source: Rat Genome Database disease ontology annotations
Evidence codes: IAGP association of genotype and phenotype

Genes annotated directly (1):
- RTN4IP1 (reticulon 4 interacting protein 1): IAGP from ClinVar; IAGP from OMIM; IAGP from ClinVar PMID:25741868; 1 more

Disease: optic atrophy 10
An optic atrophy characterized by early-onset optic neuropathy and mitochondrial defects that has material basis in homozygous or compound heterozygous mutation in the RTN4IP1 gene on chromosome 6q21.
Identifier: DOID:0111434
Synonyms: OPA10; optic atrophy 10 with or without ataxia, impaired intellectual development and seizures; OPTIC ATROPHY 10 WITH OR WITHOUT ATAXIA, INTELLECTUAL DISABILITY, AND SEIZURES; optic atrophy 10 with or without ataxia, mental retardation, and seizures; RTN4IP1-RELATED CONDITION; RTN4IP1-related disorders
Parent terms: is a autosomal dominant disease; is a intellectual disability; is a visual epilepsy; is a Ataxia; is a Hereditary Optic Atrophies
